# PMC4728380-ncomms10153-s11.xlsx-M2069-BILD MYC ONCOGENIC SIGNATURE MYC

Organism: Homo sapiens
Source: Enrichr library Rummagene transcription factors
Set type: gene sets mined from supplementary tables of open-access papers
Resource: https://rummagene.com/

Genes (194):
CCDC86, DHODH, H2AC4, DKC1, CDCA8, NUFIP1, TUBA1A, DGKA, PLAU, NIT1, PMM2, TGM1, BCS1L, NUCLEOLIN, COL1A1, STMN3, RCL1, HSPD1, UTP14C, FAM86B1, CFLAR, SLC6A8, CGN, UTP14A, DUOX1,
ADAMTS15, YPEL3, MICAL1, CCNG2, LTBP2, FGD6, TCOF1, SERPINB1, SLITRK6, NOP2, UTP25, FGF11, OSBP2, IMP4, SLC6A15, DCAF4, DHRS1, CYTH2, CDK2, NFKB2, FCHSD1, CIART, HK2, BID, PES1,
FLAD1, GPRC5A, OR2A4, ABL2, ATP2B4, ALG3, UTP4, PLEKHG2, RHBDF1, RUNX1, KHNYN, SLC29A2, NLRP1, COL5A1, SSH3, VMP1, UBALD1, COL8A2, NOL6, NRP1, TFB2M, BMAL1, FAM193B, WSB1, BMAL2,
PC, PDLIM7, GPD1L, RABEPK, ACSS2, FARSB, ABCC3, PCYOX1L, CDK4, FARSA, DUSP22, WDR74, TAF4B, FAM86B2, IRF9, SLC12A8, ERBB3, SESTD1, DDAH2, PTRH2, TGM2, MRTO4, NOLC1, TRIOBP, H2AC8,
MYBBP1A, GEMIN5, MAP3K6, MST1R, NPM1, VAMP1, PLEC, EEF2KMT, MON1A, DUSP2, TRMT1, NGFR, LAMC2, PNPT1, SUPV3L1, PHF1, PA2G4, SORL1, CCDC137, HS6ST2, ANAPC1, RNF213, EPS8L1, GPATCH4, SLC19A1,
AKAP12, MCRIP2, SMTN, ADAM8, AGPAT5, KICS2, ATIC, MTMR11, RPP40, ECE2, KCNQ5, WDR12, MKNK1, DDX10, SCFD2, LSG1, PFKM, PLD6, NOP56, SMURF1, TNFAIP2, NTF4, DCAF4L2, AIMP2, NOP16,
PAICS, SFXN4, IPO4, UTP20, OR2A7, SRM, FGFBP1, ZNF667, DCAF4L1, BEND3, GNL3, METTL1, EXOSC5, FAM168A, SORD, AHNAK, PHB1, ALDH1B1, DDX28, NDE1, ALS2CL, ERCC1, TMEM97, MEAK7, INTS6L,
EMP1, ADGRF1, PCOLCE2, RRP9, BOP1, MCOLN2, XPO5, UBIAD1, CCDC78, SPTAN1, DAB2, PDP1, TINF2, GOLGA2, DDX18, NLE1, ANGEL1, TTLL12, PRR5

Study: PMC4728380
